# Cellular senescence

Organism: Gallus gallus
Source: miEAA, KEGG mature

microRNAs (6):
- gga-let-7a-5p
- gga-let-7b
- gga-miR-103-3p
- gga-miR-130a-3p
- gga-miR-16-5p
- gga-miR-221-3p
